Organism: Danio rerio
Source: Gene Ontology annotations
Aspect: biological process
Evidence codes: IBA biological aspect of ancestor; IEA electronic annotation; ISS sequence or structural similarity

Genes annotated directly (2):
- nck1b (NCK adaptor protein 1b): involved in, IEA
- cracd (capping protein inhibiting regulator of actin dynamics): involved in, ISS

Genes annotated directly: involved in, IBA (9):
baiap2a, baiap2l1a, baiap2l1b, baiap2l2b, cdc42ep1b, cdc42ep4b, cdc42ep5, evla, vaspb

GO term: positive regulation of actin filament polymerization
Any process that activates or increases the frequency, rate or extent of actin polymerization.
Identifier: GO:0030838
Synonyms: positive regulation of actin polymerization; up regulation of actin filament polymerization; up-regulation of actin filament polymerization; upregulation of actin filament polymerization
Parent terms: is a regulation of actin filament polymerization; is a positive regulation of protein polymerization; is a positive regulation of cytoskeleton organization; is a positive regulation of supramolecular fiber organization
Regulates: positively regulates actin filament polymerization
Child terms with annotated genes: negative regulation of barbed-end actin filament capping (1)
